Set: PMC4751379 F8
Species: Homo sapiens
Database: Enrichr library PFOCR Pathways 2023
Study: PMC4751379
Set type: genes read from a pathway figure of a published paper
Resource: https://pfocr.wikipathways.org/

Genes (16):
- SOCS6 (suppressor of cytokine signaling 6)
- ELK1 (ETS transcription factor ELK1)
- SOCS1 (suppressor of cytokine signaling 1)
- CEBPA (CCAAT enhancer binding protein alpha)
- SOCS7 (suppressor of cytokine signaling 7)
- SOCS2 (suppressor of cytokine signaling 2)
- SOCS4 (suppressor of cytokine signaling 4)
- STAT3 (signal transducer and activator of transcription 3)
- SRF (serum response factor)
- PDK1 (pyruvate dehydrogenase kinase 1)
- STAT1 (signal transducer and activator of transcription 1)
- IGF1 (insulin like growth factor 1)
- SOCS3 (suppressor of cytokine signaling 3)
- A2M (alpha-2-macroglobulin)
- IRS1 (insulin receptor substrate 1)
- JAK2 (Janus kinase 2)
